Set: PMC8021191-pone.0249558.s006.xlsx-Gene sets-TGFBR3 UP ENG DOWN
Species: Homo sapiens
Database: Enrichr library Rummagene signatures
Study: PMC8021191
Set type: gene sets mined from supplementary tables of open-access papers
Resource: https://rummagene.com/

Labelled up (60):
- ASCC1 (activating signal cointegrator 1 complex subunit 1)
- TMEM237 (transmembrane protein 237)
- PTPN4 (protein tyrosine phosphatase non-receptor type 4)
- SLK (STE20 like kinase)
- CTAGE8 (CTAGE family member 8)
- PKN2 (protein kinase N2)
- RBBP9 (RB binding protein 9, serine hydrolase)
- SGK3 (serum/glucocorticoid regulated kinase family member 3)
- PREPL (prolyl endopeptidase like)
- KCTD18 (potassium channel tetramerization domain containing 18)
- DCUN1D4 (defective in cullin neddylation 1 domain containing 4)
- STRN (striatin)
- MIA2 (MIA SH3 domain ER export factor 2)
- PLEKHA1 (pleckstrin homology domain containing A1)
- ZBTB44 (zinc finger and BTB domain containing 44)
- CFAP97 (cilia and flagella associated protein 97)
- USP6NL (USP6 N-terminal like)
- C8orf44-SGK3 (C8orf44-SGK3 readthrough)
- ZNF507 (zinc finger protein 507)
- ZDHHC20 (zDHHC palmitoyltransferase 20)
- TSLIG3B (tRNA splicing ligase complex subunit 3B)
- SLC5A3 (solute carrier family 5 member 3)
- UFL1 (UFM1 specific ligase 1)
- MXI1 (MAX interactor 1, dimerization protein)
- WDR48 (WD repeat domain 48)
- ANKRD31 (ankyrin repeat domain 31)
- HSPA4L (heat shock protein family A (Hsp70) member 4 like)
- PUM1 (pumilio RNA binding family member 1)
- SWT1 (SWT1 RNA endoribonuclease homolog)
- CTAGE6 (CTAGE family member 6)
- PHIP (PHIP subunit of CUL4-Ring ligase complex)
- WDR35 (WD repeat domain 35)
- MTMR12 (myotubularin related protein 12)
- HEATR5B (HEAT repeat containing 5B)
- ARID2 (AT-rich interaction domain 2)
- QSER1 (glutamine and serine rich 1)
- CTAGE9 (CTAGE family member 9)
- TTC33 (tetratricopeptide repeat domain 33)
- CTAGE15 (CTAGE family member 15)
- PUM2 (pumilio RNA binding family member 2)
- BTBD8 (BTB domain containing 8)
- PTAR1 (protein prenyltransferase alpha subunit repeat containing 1)
- SMC5 (structural maintenance of chromosomes 5)
- SP1 (Sp1 transcription factor)
- RCAN3 (regulator of calcineurin 3)
- CEP97 (centrosomal protein 97)
- CUL5 (cullin 5)
- KCTD9 (potassium channel tetramerization domain containing 9)
- SCAF11 (SR-related CTD associated factor 11)
- LZTFL1 (leucine zipper transcription factor like 1)
- CTAGE4 (CTAGE family member 4)
- APPL1 (adaptor protein, phosphotyrosine interacting with PH domain and leucine zipper 1)
- EFCAB7 (EF-hand calcium binding domain 7)
- ATE1 (arginyltransferase 1)
- CTAGE1 (cutaneous T cell lymphoma-associated antigen 1)
- FRS2 (fibroblast growth factor receptor substrate 2)
- TMTC3 (transmembrane O-mannosyltransferase targeting cadherins 3)
- AGL (amylo-alpha-1,6-glucosidase and 4-alpha-glucanotransferase)
- BBS10 (Bardet-Biedl syndrome 10)
- RAVER2 (ribonucleoprotein, PTB binding 2)
